Organism: Homo sapiens
Source: miEAA, GO Annotations indirect mature

microRNAs (1):
hsa-miR-16-5p

microRNA set: N6-isopentenyladenosine methylthiotransferase activity (GO:0035597)
